Organism: Homo sapiens
Source: Harmonizome dataset TISSUES Text-mining Tissue Protein Expression Evidence Scores
Set type: tissue
Association: protein-tissue associations from automated text-mining of biomedical literature
Measurement: association by text-mining

Genes (259):
ESR1 PGR SCGB1A1 RHEX RLIG1 TOR4A FAM171A1 USP1 SLC38A11 RPL29 TRO WNT7A C3 MUC1 LTF SLC1A4 ESR2 HOXA10 ACOD1 FUT1 SLC38A7 TROAP IHH CDH1 OTP
SLC7A2 OXTR S100G HBEGF SLPI FZD6 NR2F2 SPRR2D KLF9 LATS1 FTH1 FTL FRRS1L PIGR AQP5 PLAC1 SLC7A1 BSG PSTPIP2 ERRFI1 PTGER2 NR2F6 MSX2 KLF15 CCL20
ISG20 TJP1 PGF MAPKAP1 PCNA TLR10 WNT11 AREG SLC7A3 UBA3 SDC2 SFRP2 TGFB1 MSX1 ACBD3 ITIH2 BMP8A FOS MAPKAPK3 CLU TLR3 VANGL2 CHSY1 FZD2 HEXD
ITIH1 ALPG ALPL ALPP ROR2 ADAM17 OAS2 IGFBP1 TLR1 MX1 CHSY3 HOXA9 CTNNB1 DEFB4A JUP WNT2B COTL1 ADAM2 SELL MIR181C ITIH4 FUT4 FN1 SLC1A1 CSF2
KLF13 OCLN CCND1 PTGS2 ACP3 AMHR2 LPAR3 SLC7A5 CHRFAM7A FUT2 IL11RA FLCN CCL14 AMBP BYSL NCOA6 CD9 CD44 E2F3 IGF1 FGF1 ITIH3 PRSS12 FUT7 SSH1
RHOU MUC4 TNF MUC15 CSH1 DSP CHST4 ERBB4 SLC7A8 RDX CLDN14 PIAS4 IL1A CSH2 SCRIB GJB2 MIRLET7D WNT5A TRIP12 BCAR3 ITGA8 CSF1 CTNNA3 ISG15 MUC13
PTGDR2 WNT2 DEFB1 SLC7A7 KLK14 MSN SPP1 SLC5A1 FGF10 WNT16 LGALS3 CLIC4 NR3C1 LRP2 FGF7 AMIGO2 SLC7A6 PTCH1 FZD1 LPAR1 IFI27 SPRR1B SLC7A9 PTGES ADGRE1
PRKCD MYO10 PIAS2 YME1L1 UST CFTR PTPRC RAB25 AQP1 SLC7A4 FZD10 AKR1C3 P2RX7 AZU1 ITGA7 CFP LGR4 CLDN4 EZR SLC43A2 ANXA2 NID2 CCNC RB1 CENPB
FGG EMP2 CDK4 ARNT2 STC1 JUN GJA1 FZD5 KLF4 ALDH1A3 COL4A2 PAEP PIAS3 HOXD10 ITGAV IFI30 CSTL1 GATA6 HMX2 CDT1 CDX2 CEBPB MMP2 TLR4 EGFR
IL1B MTOR TPX2 CTNNA1 RBP1 CD79A MT1A ECM1 ICAM2 FOXA2 GPER1 SLC2A8 WNT5B MZF1 SKI GJB3 PLXNB1 PIAS1 GCH1 OAZ1 CCNG1 TLR5 NID1 GSK3B CARM1
AKR7A2 FLOT2 GNB1 LAMC2 TSC22D3 FAAH MIR203A SLC26A6 SPSB1

Gene list: uterine epithelium
